# Chorioangioma

Organism: Homo sapiens
Source: DisGeNET, all sources
Class: Neoplastic Process

Score 0.3 or more (4):
IDH1 IDH2 PTEN YAP1

Score below 0.1, mostly text-mined (5):
CDKN1C HTC2 CIB2 WDR20 H19

UMLS: C0677608
